Organism: Caenorhabditis elegans
Source: WormEnrichr library GO Molecular Function AutoRIF
Set type: genes linked to the term through PubMed papers that mention both

Genes (19):
- ser-5 (G-protein coupled receptors family 1 profile domain-containing protein)
- pha-4 (Defective pharyngeal development protein 4)
- sbp-1 (Processed sterol regulatory element binding protein sbp-1)
- ruvb-2 (RuvB-like 2)
- unc-44 (AO66 ankyrin;Ankyrin-2;Trans-sialidase;UNC-44;ZU5 domain-containing protein)
- skn-1 (BZIP domain-containing protein;Protein skinhead-1)
- sydn-1 (Synaptic defective enhancer 1)
- pie-1 (Pharynx and intestine in excess protein 1)
- hmg-1.2 (High mobility group protein 1.2)
- nrde-2 (Nuclear exosome regulator NRDE2)
- hif-1 (Hypoxia-inducible factor 1;PAS domain-containing protein)
- set-6 (Histone-lysine N-methyltransferase set-6)
- mdt-15 (Mediator of RNA polymerase II transcription subunit 15)
- dlk-1 (Mitogen-activated protein kinase kinase kinase dlk-1)
- daf-4 (Cell surface receptor daf-4;Serine/threonine-protein kinase receptor;receptor protein serine/threonine kinase)
- nrde-3 (Nuclear RNAi defective-3 protein)
- ssup-72 (RNA polymerase II subunit A C-terminal domain phosphatase ssup-72)
- nhr-49 (NR LBD domain-containing protein;Nuclear hormone receptor family member nhr-49)
- K07C5.2 (NADP-dependent oxidoreductase domain-containing protein)

Gene list: RNA polymerase II transcription factor binding (GO:0001085)
